Organism: Mus musculus
Source: MSigDB 2026.2.Mm, GO biological process

Members (12):
- Arg1 (arginase, liver)
- Cd81 (CD81 antigen)
- Dennd1b (DENN domain containing 1B)
- Gata3 (GATA binding protein 3)
- Ifnb1 (interferon beta 1, fibroblast)
- Il4 (interleukin 4)
- Il6 (interleukin 6)
- Nlrp3 (NLR family, pyrin domain containing 3)
- Prkcz (protein kinase C, zeta)
- Rsad2 (radical S-adenosyl methionine domain containing 2)
- Tbx21 (T-box 21)
- Xcl1 (chemokine (C motif) ligand 1)

Gene list: GOBP_T_HELPER_2_CELL_CYTOKINE_PRODUCTION
T-helper 2 cell cytokine production
Exact source: GO:0035745
